# Greig cephalopolysyndactyly syndrome

Organism: Danio rerio
Source: Alliance of Genome Resources disease annotations
Evidence codes: IEA electronic annotation

An acrocephalosyndactylia that has material basis in mutation in the GLI3 gene which results in abnormal development located in limb, located in head, located in face.

Associated genes (1):
- gli3 (GLI family zinc finger 3): implicated via orthology, IEA based on GLI3 (Hsa), Gli3 (Mmu)

Identifier: DOID:14761
Synonyms: cephalopolysyndactyly syndrome; GCPS; Greig cephalopolysyndactyly (GCPS) syndrome; Greig syndrome; polysyndactyly with peculiar skull shape; polysyndactyly with peculiars skull shape
Parent terms: is a autosomal dominant disease; is a acrocephalosyndactylia; is a syndrome
